Organism: Mus musculus
Source: CellMarker 2.0
Tissue: Intestinal crypt
Condition: normal

Marker genes (1):
- Lgr5 (leucine rich repeat containing G protein coupled receptor 5): experiment (PMID 32553763)

Cell type: Intestinal stem cell, Intestinal crypt
Cell Ontology: CL:0000034
Papers: MEX3A regulates Lgr5 + stem cell maintenance in the developing intestinal epithelium. EMBO reports 2020 (PMID 32052574) | The Transcription Co-Repressors MTG8 and MTG16 Regulate Exit of Intestinal Stem Cells From Their Niche and Differentiation Into Enterocyte vs Secretory Lineages. Gastroenterology 2020 (PMID 32553763) | Acquisition of NOTCH dependence is a hallmark of human intestinal stem cell maturation. Stem cell reports 2022 (PMID 35395175)
